# abnormal branchial crest

Organism: Xenopus tropicalis
Source: Xenbase phenotype annotations

Abnormality of branchial crest.

Genes whose perturbation gives this phenotype (1):
- pax9 (paired box 9): morpholino injection PMID:32813698

Identifier: XPO:0100143
Synonyms: abnormality of branchial crest
